Compounds and their targets, Probes & Drugs
Organism: Homo sapiens
Each line gives the genes, then the name.

AROA (biochemical pActivity 5.16) -> Shikimate-3-Phosphate
AROA (biochemical pActivity 5.66) -> N-Nitrosoglyphosate
AROA (biochemical pActivity 6.8); CYP71B1 (biochemical pActivity 4.92); GLN1-3 (biochemical pActivity 4.0) -> GLYPHOSATE
AROD (inhibitor; covalent) -> PD193276
AROD (inhibitor; covalent) -> PD194197
AROD (inhibitor; covalent) -> PD194200
AROD (inhibitor; covalent) -> PD194205
AROD (inhibitor; covalent) -> PD194413
AROD (substrate; covalent) -> PD194202
AROD (substrate; covalent); CTHT_0008860 (substrate; covalent) -> PD059452
AROD (substrate; covalent); EMB3004 (substrate; covalent) -> (-)-3-Dehydroshikimic acid
AROQ (biochemical pActivity 4.52) -> PD059979
AROQ (biochemical pActivity 4.7) -> PD005893
AROQ (biochemical pActivity 4.7) -> PD059489
AROQ (biochemical pActivity 5.0) -> PD059990
ARRB1 (biochemical pActivity 8.44); PTAFR (biochemical pActivity 7.33) -> L-659,989
ASAH1 (biochemical pActivity 4.11; cellular pActivity 4.11); DEGS1 (inhibitor; biochemical pActivity 4.74; cellular pActivity 4.74) -> RBM2-1B
ASAH1 (biochemical pActivity 5.0; cellular pActivity 4.56) -> D-NMAPPD
ASAH1 (biochemical pActivity 5.2); NAAA (inhibitor; covalent; biochemical pActivity 7.57; cellular pActivity 7.36) -> ARN726
ASAH1 (biochemical pActivity 6.39; cellular pActivity 6.78); NAAA (cellular pActivity 5.1); FAAH (cellular pActivity 7.16) -> Acid Ceramidase-IN-1
ASAH1 (biochemical pActivity 7.1; cellular pActivity 7.1) -> ARN14974
ASAH1 (biochemical pActivity 7.28) -> SABRAC
ASAH1 (biochemical pActivity 7.48; cellular pActivity 7.48) -> PD128213
ASAH1 (biochemical pActivity 7.89) -> ARN14988
ASAH1 (cellular pActivity 7.4) -> SOCLAC
ASAH1 (cellular pActivity 7.53) -> SOBRAC
ASAH1 (cellular pActivity 8.05); NAAA (inhibitor; biochemical pActivity 8.05; cellular pActivity 8.05) -> F215
ASAH1 (covalent; biochemical pActivity 7.19; cellular pActivity 7.19) -> PD170058
ASAH2 (biochemical pActivity 7.1) -> C6 Urea Ceramide
ASD (inhibitor; covalent) -> Aspartate Semialdehyde
ASH1L (biochemical pActivity 6.22) -> AS-85
ASH1L (biochemical pActivity 6.92) -> AS-254s
ASH1L (inhibitor; biochemical pActivity 6.07) -> AS-99
ASIC1 (biochemical pActivity 9.7) -> [125I]psalmotoxin 1
ASIC1 (blocker; biochemical pActivity 6.4) -> compound 3b [PMID: 34097384]
ASIC1 (blocker; biochemical pActivity 6.4); ASIC3 (blocker; biochemical pActivity 5.7) -> NS383
ASIC1 (blocker; biochemical pActivity 6.4; cellular pActivity 6.34) -> compound 5b [PMID: 25974655]
ASIC1 (blocker; biochemical pActivity 7.1) -> PD234534
ASIC1 (blocker; biochemical pActivity 7.5) -> JNJ-67869386
ASIC1 (blocker; biochemical pActivity 7.6) -> JNJ-799760
